PCNX2 (Homo sapiens): relations recorded in curated interaction databases

PCNX2 interacts with ABHD5 (IntAct/BioGRID) [PMID 32296183]; FMR1 (IntAct) [PMID 31413325]; HNRNPL (BioGRID) [PMID 28611215]; KIF20A (BioGRID) [PMID 31586073]; ORMDL1 (IntAct/BioGRID) [PMID 32296183]; PRKD2 (BioGRID) [PMID 30652415]; SLC30A2 (IntAct/BioGRID) [PMID 32296183]; TOP3B (BioGRID) [PMID 35748872]; VIRMA (BioGRID) [PMID 29507755].